vertebrobasilar insufficiency
Homo sapiens, Harmonizome dataset DISEASES Text-mining Gene-Disease Association Evidence Scores

Set type: disease
Association: gene-disease associations from automated text-mining of biomedical literature
Measurement: association by text-mining

Genes (9):
EHF, SIRPA, NCOA1, INA, PRKAR1A, LRP5, SELE, F3, ICAM1
